# Nuclear cataract

Organism: Homo sapiens
Source: DisGeNET, all sources
Class: Disease or Syndrome

Score 0.3 or more (18):
CRYAA, GJA8, BFSP1, CRYBB1, CRYBB3, CRYGC, MIP, NHS, WFS1, CRYGD, CRYAB, CRYBA1, CRYBB2, EPHA2, CRYBA2, GJA3, FYCO1, UNC45B

Score 0.1 to 0.3 (5):
- CFAP410 (cilia and flagella associated protein 410)
- FTL (ferritin light chain)
- HSF4 (heat shock transcription factor 4)
- SCAPER (S-phase cyclin A associated protein in the ER)
- CHMP4B (charged multivesicular body protein 4B)

Score below 0.1, mostly text-mined (16):
BLM ELANE ERCC6 GSTP1 IRF1 LMNA SLC11A2 TGM2 WRN PRDX6 FTO GSTO2 RNF149 MIR34A MIR335 MIR630

UMLS: C0392557
